Organism: Homo sapiens
Source: Harmonizome dataset HMDB Metabolites of Enzymes
Set type: metabolite
Association: protein-metabolite associations by manual literature curation
Measurement: association by literature curation

Genes (34):
APOA1, APOA4, APOA5, APOB, APOC3, APOE, CD36, CEL, CES1, CETP, CPT1A, CPT1B, CPT2, DGAT1, DGAT2, LIPA, LIPC, LIPE, LIPF, LIPG, LPL, MGLL, MOGAT1, MOGAT2, MOGAT3,
MTTP, P4HB, PLB1, PNLIP, PNLIPRP1, PNLIPRP2, PNPLA3, PNPLA4, SLC27A1

Gene set: TG(18:2(9Z,12Z)/24:1(15Z)/18:3(6Z,9Z,12Z))
Link: http://www.hmdb.ca/metabolites/HMDB52607
